Pathway: Glycogenosis, Type IA. Von Gierke Disease
Species: Mus musculus
Database: PathWhiz, Enrichment Map gene sets
Identifier: PW121901
Note: members projected from human orthologs

Genes (18):
Gpi1, Hk1, Mdh2, G6pc3, Slc2a13, Mpc1, Aldob, Galm, Eno1b, Bpgm, Gapdhs, Fbp2, Slc25a18, Cad, Pck2, Pank4, Tpi1, Pgam1
